GO term: respiratory chain complex III
Species: Macaca mulatta
Database: Gene Ontology annotations
Description: A protein complex that transfers electrons from ubiquinol to cytochrome c and translocates two protons across a membrane. The complex contains a core structure of three catalytic subunits: cytochrome b, the Rieske iron sulfur protein (ISP), and cytochrome c1, which are arranged in an integral membrane-bound dimeric complex; additional subunits are present, and vary among different species.
Identifier: GO:0045275
Synonyms: complex III; cytochrome bc(1) complex; cytochrome bc1 complex; ubiquinol-cytochrome c oxidoreductase complex; ubiquinol-cytochrome-c reductase complex
Parent terms: is a cytochrome complex; is a respiratory chain complex; is a transmembrane transporter complex; is a oxidoreductase complex
Aspect: cellular component
Evidence codes: IBA biological aspect of ancestor; IEA electronic annotation

Genes annotated directly (2):
- A0A1D5RI93: part of, IBA
- UQCRQ (ubiquinol-cytochrome c reductase complex III subunit VII): part of, IEA; IBA

Genes annotated directly: part of, IBA; IEA (5):
CYTB, LOC700087, LOC705178, UQCRB, UQCRC2

Genes annotated directly: part of, IEA (5):
- CYC1 (cytochrome c1)
- UQCR11 (ubiquinol-cytochrome c reductase, complex III subunit XI)
- UQCRC1 (ubiquinol-cytochrome c reductase core protein 1)
- UQCRFS1 (ubiquinol-cytochrome c reductase, Rieske iron-sulfur polypeptide 1)
- UQCRH (ubiquinol-cytochrome c reductase hinge protein)
